microRNA set: FAM120AOS
Species: Homo sapiens
Database: miEAA, miRTarBase mature

microRNAs (48):
hsa-miR-938, hsa-miR-4638-5p, hsa-miR-4295, hsa-miR-301a-3p, hsa-miR-129-2-3p, hsa-miR-3666, hsa-miR-4524b-3p, hsa-miR-652-3p, hsa-miR-6779-3p, hsa-miR-548az-5p, hsa-miR-130a-3p, hsa-miR-122-5p, hsa-miR-4735-5p, hsa-miR-2113, hsa-miR-192-5p, hsa-miR-4687-5p, hsa-miR-504-3p, hsa-miR-888-5p, hsa-miR-1277-5p, hsa-miR-454-3p, hsa-miR-5010-3p, hsa-miR-548t-5p, hsa-miR-4284, hsa-miR-1306-5p, hsa-miR-1307-3p,
hsa-miR-526b-5p, hsa-miR-5011-5p, hsa-miR-1304-3p, hsa-miR-4708-5p, hsa-miR-4770, hsa-miR-4772-3p, hsa-miR-6088, hsa-miR-148a-5p, hsa-miR-4634, hsa-miR-129-1-3p, hsa-miR-4524a-3p, hsa-miR-3123, hsa-miR-143-3p, hsa-miR-106a-3p, hsa-miR-5584-3p, hsa-miR-6832-5p, hsa-miR-6741-3p, hsa-miR-190a-3p, hsa-miR-6890-3p, hsa-miR-130b-3p, hsa-miR-4775, hsa-miR-301b-3p, hsa-miR-548n
